BLCAP (Homo sapiens): relations recorded in MSigDB transcription factor motif sets

BLCAP has its expression controlled by ESRRA; FOXF2; FOXO4; GATA1; GATA2; HNF1A; KAT2B; NKX2-1; POU2F1; REL; RELA; SF1; SREBF1.